Transcription factor: SOX15 (SRY-box transcription factor 15)
Species: Homo sapiens
Database: ChEA3 tissue library, osteoblast
Content: genes co-expressed with the factor in samples of this tissue

Co-expressed genes (300):
DIPK1B, KCNG3, CKMT1B, ABI3, MCIDAS, HERC5, KPNA2, SACK1D, PKN3, FANCI, EMID1, MASTL, PM20D2, NUP107, MYBL2, C1QL4, HMGN2, KIF2C, NUP210, RBBP7, RPRML, NFE2L3, MYO5C, HPCAL4, CGN,
TRAIP, AURKB, MYRF, CKMT1A, CEP72, BUB1, ADAM11, FGFR4, PIK3AP1, ARHGAP40, DHRS11, ZNF530, NCAPD2, DEPDC1B, STMN1, OTX1, RASGRF1, CADM4, NCAPH, XRCC6, NUDT21, CDC25C, SLC38A3, PARP2, COL2A1,
HDAC3, MSH2, CDK2, NDC1, BCAN, HNRNPK, HASPIN, PTMA, CACNG6, TDP1, KLHL23, RACGAP1, FAM169A, RP11-872D17.8, SCN5A, NUSAP1, POLA2, SOWAHA, CDCA7, TMPO, CHRNA5, TUBA1B, HMCES, LARGE2, ASF1B,
JPT1, TUBB4B, ARL6IP1, TIMELESS, SCN4B, ARAP2, MGAT5B, LIG1, NUP93, HOXB4, FANCD2, KIF4A, NUP85, KIF22, CCNB1, TSEN54, NRGN, FANCG, GABRQ, EXOSC9, SLC37A4, MCM3, CDCA8, RBBP4, CCNB2,
CPVL, ZWINT, TOP2A, CHRNB1, OAS3, UBE2C, TPX2, GRIP1, MAP3K9, UCP2, INPP5J, CDC23, MACROH2A1, RECQL4, MCM7, NOP56, CDK5RAP1, RFC3, NLRP3, RFC5, TACC3, H2AX, CDC7, TCOF1, MELK,
MAD2L1, RRM2, LYPD6, PRMT5, RFWD3, PIM2, BUB1B, CSE1L, RAB15, CORO7, DNA2, WRAP53, MGME1, KCNAB3, GTF3C5, FSD1, PLS1, TYMS, BLM, BIRC5, ECT2, MSLN, TTK, DPF3, H2AZ1,
CCNA2, BORA, GYG2, SRSF2, SPAG5, MEIOB, PLK1, EFTUD2, EXOSC2, UTP18, CDC25A, KIF20A, POLE3, DRD2, ZYG11A, PCNA, RPS6KA1, SF3A3, RBMX, CDCA3, XRCC5, TIE1, GINS3, PARP1, MTFR2,
VAMP8, SLBP, HNRNPC, MCM2, EME1, MTBP, SMARCB1, HID1, RAD18, RAD54L, RIGI, HAUS5, DHX30, TMCC3, GEMIN4, LRRC61, HOXB7, RPA1, TUBA5P, POC5, CDC20, DENND1C, CDCA5, DMBT1, CCT2,
PRC1, DHFR, CEP85, LMNB1, KLHDC4, RBPMS2, EHD4, TDRKH, DBF4B, GTSE1, DUSP4, NELFCD, RAE1, CACNA2D4, IFIT1, SRSF3, CLDN5, PPP2CA, CKAP2L, WDR62, FLT4, IL2RB, CSTF2, PITX3, PPP2R5D,
NRTN, PA2G4, POLD3, SSRP1, PRIM1, SLC10A4, TP73, GABRD, APOBEC3B, VANGL2, NUF2, ARL6IP6, RRM1, DHRS13, GINS1, STOX1, DHFRP1, WNK2, HROB, KIF23, DDX56, DDX60, POLE2, DBNDD1, RAD21,
GINS4, SLC19A1, CCT4, ARHGAP19, EXOSC10, CAMSAP3, GTPBP1, WBP11, GCK, EIF4A3, RAD54B, SNRNP200, PSMD3, GOT2, E2F2, FBXO5, DCAF15, CKAP2, TFAM, TRMU, F12, CYP4F2, ILF2, IFIT3, RP5-862P8.2,
HOXB9, CHTF18, SHISA8, CLP1, CDC45, MKS1, POC1A, TRIP13, NOL11, CDK1, CTSV, TEDC2, PRPF19, ILRUN, UNG, USP39, IRF5, SLC25A10, RANBP1, ACTN2, YWHAE, GINS2, TOE1, NUP54, RMI2
